NSC71881
Homo sapiens, Probes & Drugs

Targets (4):
- POLB (DNA polymerase beta): biochemical pActivity 4.15
- NPC1 (NPC intracellular cholesterol transporter 1): biochemical pActivity 5.55
- KMT2A (lysine methyltransferase 2A): biochemical pActivity 4.95
- MAPT (microtubule associated protein tau): biochemical pActivity 5.03
